Organism: Drosophila melanogaster
Source: Alliance of Genome Resources disease annotations
Evidence codes: IEA electronic annotation

Associated genes (1):
- faf (fat facets): implicated via orthology, IEA based on USP9Y (Hsa)

Disease: Y-linked spermatogenic failure 2
A spermatogenic failure that is characterized by nonobstroctive azoospermia or oligozoospermia that has material basis in interstitial deletions on the Yq11.221 chromosomal region.
Identifier: DOID:0070187
Synonyms: HYPOSPERMATOGENESIS, NONOBSTRUCTIVE, Y-LINKED; nonobstructive azoospermia, Y-linked; nonobstructive spermatogenic failure, Y-linked; SPGFY2; Y-linked nonobstructive oligospermia; Y-linked nonobstructive oligozoospermia
Parent terms: is a Y-linked monogenic disease; is a spermatogenic failure
